Organism: Homo sapiens
Source: Harmonizome dataset TISSUES Text-mining Tissue Protein Expression Evidence Scores
Set type: tissue
Association: protein-tissue associations from automated text-mining of biomedical literature
Measurement: association by text-mining

Genes (375):
SFTPC AQP5 FGF7 SFTPB PROS2P NKX2-1 TNF SCGB1A1 CLDN18 DNAH8 ALB TGFB1 SFTPD FN1 CDH1 AGER CXCL8 IL1B ICAM1 SCNN1A CAV1 CASP3 CLDN3 CCL2 SCNN1B
CAT CLDN4 ABCA3 SMAD2 DNTT PCNA OCLN SOD2 SMAD3 TLR4 OGG1 DDX27 TJP1 FASLG FGF10 MMP2 MMP9 HMOX1 RELA NFKBIA JUN ELANE TP53 TLR2 SERPINE1
CFTR AKT1 MUC1 CASP9 HPS1 AQP1 TSPO IL6 BAX CXCL5 GJA1 PDPN CSF2 TF CLDN5 CDKN1A NEDD4L GCSH AKR7A3 AQP3 GABRP IFNL1 CLDN7 SOD3 SLC34A2
MMP1 FOXJ1 CCN2 PTHLH UQCRFS1 CCL26 NAPSA MMP12 SCNN1G CYP1A1 ACE2 SPAG17 LRRN4 PTGS2 CPM TXN GCLC FGF1 FCN1 CCL3 CSN2 IVNS1ABP CCDC59 DECR1 RBMY1F
KLC2 RETNLB STAT3 TNFRSF1A SEC14L3 P2RX7 MMP7 ELMOD2 ATP6V1C2 HIF1A SAMD3 AQP4 CXCL10 C5AR1 STK40 LALBA CCR2 MPO CXCL2 AREG FOXM1 GLB1 SRC IGF1 CASP8
HOXB5 CHD6 GATA6 CD44 SNAI1 PI3 FOXA2 NFE2L2 TGFBR1 EGR1 PLAU FOXP2 CAMK1G MMP14 INS COL26A1 ITGAM SEBOX TIMP1 KRT8 PLA2G1B SMAD7 IGFBP2 SLC16A13 SLC15A2
RBMY1J ACE MAPK8 SFTPA1 CTSH ALPG ALPL ALPP PALM2AKAP2 ACO2 SFTPA2 DMTF1 ATP11A AAK1 ANXA2 FTH1 HMGB1 NID1 HPS6 ATG9A CLDN1 DCLK2 MAP2K6 ADAM17 CALCA
SLPI S100A4 MPHOSPH9 F2RL1 ARL14 EGFR KRT18 CCND1 FTL KLC3 UPK3B ADRB2 PLG NOS2 CSN1S1 SNX5 PRDX6 CYP2E1 MYD88 VEGFA XBP1 CCL24 IRF3 CDH2 CTSD
TGFBR2 HNF4A RIGI MET CD68 GPX1 FSTL1 ELN THBD MMP13 TIMP2 DDIT3 ECI1 VCAM1 SLC22A17 CYP1A2 BNIP3L LPCAT3 PLEKHO1 CCL13 LCLAT1 GPX5 KRT14 HTR6 ERN1
GPX4 PDE6G CD4 PDE4A TMEM38A HTR1E NOP10 PPARG SPAG16 LAMP2 CD34 SRXN1 KRT4 FOXP1 EDN1 LAMB2 CCL5 CCL20 LGALS3 REL FOSL1 KRT7 HTR4 CXCL1 TGFB3
MAPK14 BCL2L1 KRT19 ADORA2B AP1M2 LTF TOB1 F3 SERPINA1 ELF5 ANXA1 ULK2 SPOCK2 FCN3 AP2M1 RAB11FIP1 SLC25A16 TLR3 CXCR2 CCL18 SLC26A8 NR3C1 FLT1 ROMO1 PTPN3
BMP4 NHP2 NEDD8 SPRY1 TFRC PLB1 NSF ATF4 RAC3 ITGAL STAT1 LPO SLC16A5 RAC1 WNT3A METAP2 SULF1 CHUK TJP2 GSR CLEC7A GNGT2 GRK2 CXCL9 TCF4
GSTA3 EEA1 MMP19 SET FCN2 FOXF1 TNC CD74 GJB2 TNFSF10 FCGRT PRDX5 KIF5B AHR IL1A LYPD3 TRIM72 STING1 SPINT1 DDR2 FGFR2 EIF3E PARP15 TRIM22 NOS3
F2RL3 CDON HP CD79A AP3B1 VWF HPR KCNK2 TERT TLR5 CXCR1 GSTA4 GSTA2 ATP1B1 PSMB9 NPPA IRF1 HTR7 GSTA1 CYP3A43 SLC26A9 KCNQ1 SLCO4C1 PSMB8 CYP1B1
GRHL2 IGF1R IL22RA2 CASP6 SMAD4 SLC26A4 KREMEN1 NRP1 STAT6 HBA1 CHRNB4 NFIB PIGR CEBPD CARD17P NR1I2 XDH PRLR GZMA CCR5 F2R ARPC3 CASP10 HBA2 DDR1

Set: alveolar epithelium
Epithelia of lung alveoli. The layer of cells covering the lining of the tiny air sacs at the end of the bronchioles. (BRENDA Tissue and Enzyme Source Ontology, BTO_0003511)
